# Saal1

Organism: Mus musculus
Source: miEAA, miRTarBase mature

microRNAs (2):
mmu-miR-539-5p, mmu-miR-743b-5p
